PD181477
Homo sapiens, Probes & Drugs

Targets (4):
- ADRA2A (adrenoceptor alpha 2A): biochemical pActivity 4.51
- ADRA2C (adrenoceptor alpha 2C): biochemical pActivity 4.51
- PNMT (phenylethanolamine N-methyltransferase): biochemical pActivity 7.14
- ADRA2B (adrenoceptor alpha 2B): biochemical pActivity 4.51
